GATA3 (GATA binding protein 3)
Homo sapiens, DoRothEA

Confidence scale: A (highest, curated) to E (lowest, predicted from motifs or co-expression)

Confidence A, negative mode of regulation (3):
- EPO (erythropoietin)
- FOXC1 (forkhead box C1)
- IL12RB2 (interleukin 12 receptor subunit beta 2)

Confidence A, positive mode of regulation (70):
- SST (somatostatin)
- EGFR (epidermal growth factor receptor)
- MDM2 (MDM2 proto-oncogene)
- ITPK1 (inositol-tetrakisphosphate 1-kinase)
- CD40LG (CD40 ligand)
- BCAS3 (BCAS3 microtubule associated cell migration factor)
- FBXO11 (F-box protein 11)
- PDE3A (phosphodiesterase 3A)
- TEK (TEK receptor tyrosine kinase)
- CDX2 (caudal type homeobox 2)
- NFKB1 (nuclear factor kappa B subunit 1)
- TET2 (tet methylcytosine dioxygenase 2)
- RBMS1 (RNA binding motif single stranded interacting protein 1)
- CD8A (CD8 subunit alpha)
- EDN1 (endothelin 1)
- TLR5 (toll like receptor 5)
- IL4 (interleukin 4)
- ZEB1 (zinc finger E-box binding homeobox 1)
- ST8SIA6 (ST8 alpha-N-acetyl-neuraminide alpha-2,8-sialyltransferase 6)
- NRCAM (neuronal cell adhesion molecule)
- ZXDC (ZXD family zinc finger C)
- VAPB (VAMP associated protein B and C)
- NCOA3 (nuclear receptor coactivator 3)
- EPHA7 (EPH receptor A7)
- IL5 (interleukin 5)
- CDH1 (cadherin 1)
- SLCO4C1 (solute carrier organic anion transporter family member 4C1)
- ESR1 (estrogen receptor 1)
- GCNT4 (glucosaminyl (N-acetyl) transferase 4)
- SH3KBP1 (SH3 domain containing kinase binding protein 1)
- TFF1 (trefoil factor 1)
- RPL29P19 (ribosomal protein L29 pseudogene 19)
- RHOH (ras homolog family member H)
- TCF7L2 (transcription factor 7 like 2)
- MYC (MYC proto-oncogene, bHLH transcription factor)
- UST (uronyl 2-sulfotransferase)
- IL2RA (interleukin 2 receptor subunit alpha)
- FNDC3B (fibronectin type III domain containing 3B)
- ANXA2P3 (annexin A2 pseudogene 3)
- IFNG (interferon gamma)
- PDE7B (phosphodiesterase 7B)
- GREB1 (growth regulating estrogen receptor binding 1)
- SLC24A3 (solute carrier family 24 member 3)
- CD8B (CD8 subunit beta)
- ATXN10 (ataxin 10)
- KMT2E (lysine methyltransferase 2E (inactive))
- MAF (MAF bZIP transcription factor)
- ZNF507 (zinc finger protein 507)
- ATP2B1 (ATPase plasma membrane Ca2+ transporting 1)
- MYRIP (myosin VIIA and Rab interacting protein)
- SPEF2 (sperm flagellar and cilia associated 2)
- GALNT10 (polypeptide N-acetylgalactosaminyltransferase 10)
- APBA1 (amyloid beta precursor protein binding family A member 1)
- SEPTIN7 (septin 7)
- TGFBR3 (transforming growth factor beta receptor 3)
- PPARG (peroxisome proliferator activated receptor gamma)
- GRM7 (glutamate metabotropic receptor 7)
- EPOR (erythropoietin receptor)
- NETO1 (neuropilin and tolloid like 1)
- IL13 (interleukin 13)
- BPIFB1 (BPI fold containing family B member 1)
- ZNF217 (zinc finger protein 217)
- ERG (ETS transcription factor ERG)
- IL4R (interleukin 4 receptor)
- SVIL (supervillin)
- SLIT2 (slit guidance ligand 2)
- BLCAP (BLCAP apoptosis inducing factor)
- FN1 (fibronectin 1)
- ABCC2 (ATP binding cassette subfamily C member 2)
- ARNT2 (aryl hydrocarbon receptor nuclear translocator 2)
